BL2640 (TERF2)
Homo sapiens, Harmonizome dataset NURSA Protein Complexes

Set type: protein complex
Association: protein-protein complex associations by identification of protein in complex recovered using IP-MS
Measurement: protein complex by immuno-precipitation followed by mass spectrometry

Genes (181):
PWP2 DKC1 FMNL1 PDHB TUBGCP3 HRNR RPL17P39 ACTC1 PRKDC SEPTIN9 RPL21 EEF1D PARP4 LMNA HNRNPK CTTNBP2NL SUPT16H MDC1 DYNC1H1 HNRNPU HCFC1 SFPQ ORC1 SLX4 DIDO1
RPS2 TUBA1B U2AF1 VIM HSPA6 SNRPD2 SLX4IP NAT10 HSPA5 LCOR EXOSC6 TINF2 RBM25 HSPA1B IQGAP1 RPL11 DDX50 TOP2B HDAC1 RUVBL1 TOP2A YBX1 H1-10 PRAMEF1 VARS1
RAD50 HSPB1 RPLP2 U2AF2 TOX4 MVP TRIP13 GTF3C2 DDX21 RPL3 MKI67 KPNB1 GTF2I RPL7A RANGAP1 HNRNPD DCD EXOSC8 RGPD3 RPS27A DNM2 TERF2 HNRNPA1 KIF23 TUBB
XRCC6 SRP14 H4C16 PRRC2A PUF60 ACD RAVER1 TRAF4 SNRNP200 HSP90AB1 RBM15 RPL7 MATR3 PCBP1 RPL29 EED TARDBP EEF1G DDX5 SMARCA5 POLDIP3 RAN CSTA MAD1L1 RCC1
RPS23 PDHX RPL8 TUBA4A TUBB4B ROCK2 RBM39 HSP90AA1 RPL9 RPL31 ACTB SNRPD3 EXOSC10 WDR82 DLAT NUCLEOLIN RFC3 RPL10 SNRPB2 NUMA1 STRN OSBPL3 COIL H1-3 PARP1
PDHA1 GRID2 HSPA8 LRRC10 C4B RBM28 H2AC8 NPM1 CASP14 XRCC5 RPS8 POT1 SPATS2 RFC4 H2BC10 RPS4X SMARCC2 FLNA TOX3 RPS13 TUBA3E RPS3 EIF4A3 RPL28 AHNAK
NBN RPLP0 BABAM1 WDR36 DSP SQSTM1 SUMO1 TERF2IP PHLDA3 MTCL1 NOLC1 PPP1R10 RPL13 ERCC4 TP53BP1 DCLRE1B SERPINA9 ACTL6A RIF1 RANBP2 TPR MRE11 EP400 TOP1 SF3B3
EXOSC4 RPS17 LAS1L GTF3C1 EEF1A1 NOP2
